Organism: Homo sapiens
Source: Harmonizome dataset DGIdb Drug Targets 2026
Set type: drug
Association: protein-drug associations by data aggregation and curation
Measurement: association by data aggregation

Genes (35):
COIL, GRB2, CSF1, CEL, MTR, CD5, TNFRSF1B, TFPI, TNFRSF8, AFP, NTF3, MTHFR, BGLAP, DDIT3, NRG1, BIRC5, BDNF, TOP2A, PIK3CB, RXRA, THRB, RORC, PPARD, HTT, ALOX15,
NR3C1, RECQL, APEX1, ESR1, CYP1A2, CYP2D6, CYP3A4, VDR, EHMT2, AR

Set: DACTINOMYCIN
Link: https://dgidb.org/results?searchType=drug&searchTerms=DACTINOMYCIN
